Organism: Rattus norvegicus
Source: Rat Genome Database, Mammalian Phenotype annotations

Genes whose perturbation gives this phenotype (1):
- Hsd11b2 (hydroxysteroid 11-beta dehydrogenase 2): PMID:26077568

Phenotype: abnormal distal convoluted tubule morphology
any structural anomaly of the convoluted portion of the duct system of the nephron between the ascending portion of the loop of Henle and the collecting duct system in the kidney cortex; it is partly responsible for the regulation of potassium, sodium, calcium, and pH through the endocrine system
Identifier: MP:0004757
Parent terms: is a abnormal renal tubule morphology
